neuroblast delamination
Homo sapiens, Gene Ontology annotations

The negative regulation of cell adhesion process in which a neuroblast splits off of a neurectodermal sheet.

Identifier: GO:0060234
Parent terms: is a delamination
Aspect: biological process
Evidence codes: IBA biological aspect of ancestor; IEA electronic annotation; ISS sequence or structural similarity

Genes annotated directly (1):
- AKNA (AT-hook transcription factor): involved in, ISS; IBA; IEA
